# Leukocyte Migration toward the Endothelial Cell in Ulcerative Colitis

Organism: Homo sapiens
Source: Enrichr library Elsevier Pathway Collection
Set type: genes taking part in a curated pathway
Resource: http://www.transgene.ru/disease-pathways/

Genes (33):
CXCL1 CXCL10 CXCL3 CXCL8 CXCR1 CXCR2 CXCR3 ICAM1 IL13 IL13RA1 IL1B IL1R1 IL1RAP IL4 IL4R IL5 IL5RA ITGA4 ITGAL ITGAM ITGB1 ITGB2 ITGB7 JAK1 JAK2
MADCAM1 MYD88 PPARG SELP SELPLG STAT5A TYK2 VCAM1
